Organism: Homo sapiens
Source: miEAA, miRWalk GO mature

microRNAs (28):
hsa-miR-769-5p hsa-miR-192-5p hsa-miR-484 hsa-miR-183-5p hsa-miR-34a-5p hsa-miR-222-3p hsa-miR-18a-3p hsa-miR-342-3p hsa-miR-455-3p hsa-let-7f-5p hsa-miR-30d-5p hsa-miR-24-3p hsa-let-7b-5p hsa-miR-346 hsa-miR-26b-5p hsa-miR-124-3p hsa-miR-215-5p hsa-miR-7-5p hsa-miR-92a-3p hsa-miR-328-3p hsa-miR-21-5p hsa-miR-9-5p hsa-miR-155-5p hsa-miR-132-3p hsa-miR-335-5p
hsa-miR-615-3p hsa-miR-744-5p hsa-miR-320a-3p

microRNA set: GO0010035 response to inorganic substance
